extraosseus ewing's sarcoma cell
Homo sapiens, Harmonizome dataset TISSUES Text-mining Tissue Protein Expression Evidence Scores

Tumor growing outside of the bone. (BRENDA Tissue and Enzyme Source Ontology, BTO_0004257)

Set type: tissue
Association: protein-tissue associations from automated text-mining of biomedical literature
Measurement: association by text-mining

Genes (10):
- AMELY (amelogenin Y-linked)
- AMELX (amelogenin X-linked)
- EPC2 (enhancer of polycomb 2)
- AMBN (ameloblastin)
- CA6 (carbonic anhydrase 6)
- ITGA6 (integrin subunit alpha 6)
- ITGA5 (integrin subunit alpha 5)
- CA2 (carbonic anhydrase 2)
- IGFBP3 (insulin like growth factor binding protein 3)
- CDH1 (cadherin 1)
